cone cell pedicle
Macaca mulatta, Gene Ontology annotations

A specialized axon terminus which is produced by retinal cone cells. Pedicles are large, conical, flat end-feet (8-10 micrometers diameter) of the retinal cone axon that lie more or less side by side on the same plane at the outer edge of the outer plexiform layer (OPL).

Identifier: GO:0044316
Synonyms: cone pedicle
Parent terms: is a axon terminus
Aspect: cellular component
Evidence codes: IEA electronic annotation

Genes annotated directly (2):
- MPP4 (MAGUK p55 scaffold protein 4): located in, IEA
- SLC32A1 (solute carrier family 32 member 1): located in, IEA
